# positive regulation of neuroinflammatory response

Organism: Bos taurus
Source: Gene Ontology annotations
Aspect: biological process
Evidence codes: IEA electronic annotation

Any process that activates or increases the frequency, rate or extent of neuroinflammatory response.

Genes annotated directly: involved in, IEA (5):
- CCL5 (C-C motif chemokine ligand 5)
- MAPK3 (mitogen-activated protein kinase 3)
- MMP8 (matrix metallopeptidase 8)
- PLCG2 (phospholipase C gamma 2)
- TTC1 (tetratricopeptide repeat domain 1)

Further genes annotated to more specific terms (1):
TREM2

Identifier: GO:0150078
Parent terms: is a positive regulation of inflammatory response; is a regulation of neuroinflammatory response
Regulates: positively regulates neuroinflammatory response
Child terms with annotated genes: positive regulation of microglial cell activation (1)
